Malignant neoplasm of male breast
Homo sapiens, Enrichr library DisGeNET

Set type: genes associated with a disease
Resource: https://www.disgenet.org

Genes (45):
- AR (androgen receptor)
- BRCA1 (BRCA1 DNA repair associated)
- BRCA2 (BRCA2 DNA repair associated)
- BRCA3
- BRIP1 (BRCA1 interacting DNA helicase 1)
- CA12 (carbonic anhydrase 12)
- CA9 (carbonic anhydrase 9)
- CCND1 (cyclin D1)
- CDKN1B (cyclin dependent kinase inhibitor 1B)
- CHEK1 (checkpoint kinase 1)
- CHEK2 (checkpoint kinase 2)
- COX11 (cytochrome c oxidase copper chaperone COX11)
- CPD (carboxypeptidase D)
- CYP17A1 (cytochrome P450 family 17 subfamily A member 1)
- CYP19A1 (cytochrome P450 family 19 subfamily A member 1)
- CYP2D6 (cytochrome P450 family 2 subfamily D member 6 (gene/pseudogene))
- EGFR (epidermal growth factor receptor)
- EIF4E (eukaryotic translation initiation factor 4E)
- EIF5 (eukaryotic translation initiation factor 5)
- ERBB2 (erb-b2 receptor tyrosine kinase 2)
- ESR1 (estrogen receptor 1)
- FGFR2 (fibroblast growth factor receptor 2)
- GGCT (gamma-glutamylcyclotransferase)
- GSTP1 (glutathione S-transferase pi 1)
- HFE (homeostatic iron regulator)
- HIF1A (hypoxia inducible factor 1 subunit alpha)
- IGF1 (insulin like growth factor 1)
- LMNA (lamin A/C)
- MIR145 (microRNA 145)
- MIR493 (microRNA 493)
- MIR497 (microRNA 497)
- MMP9 (matrix metallopeptidase 9)
- MYC (MYC proto-oncogene, bHLH transcription factor)
- NAT1 (N-acetyltransferase 1)
- PALB2 (partner and localizer of BRCA2)
- PGR (progesterone receptor)
- PIK3CA (phosphatidylinositol-4,5-bisphosphate 3-kinase catalytic subunit alpha)
- PTEN (phosphatase and tensin homolog)
- RAD51B (RAD51 paralog B)
- RNF4 (ring finger protein 4)
- SULT1A1 (sulfotransferase family 1A member 1)
- THY1 (Thy-1 cell surface antigen)
- TMSB4Y (thymosin beta 4 Y-linked)
- TOX3 (TOX high mobility group box family member 3)
- TP53 (tumor protein p53)
